Atopic keratoconjunctivitis
Homo sapiens, DisGeNET, all sources

UMLS: C1274788
Class: Disease or Syndrome

Score below 0.1, mostly text-mined (9):
MUC5AC, CCR4, GYPC, IL4, NGF, CXCR4, TSLP, IL33, MUC16
